Organism: Xenopus tropicalis
Source: Alliance of Genome Resources disease annotations
Evidence codes: IEA electronic annotation

Associated genes (1):
- nr5a1 (nuclear receptor subfamily 5 group A member 1): implicated via orthology, IEA based on NR5A1 (Hsa)

Disease: spermatogenic failure 8
A spermatogenic failure that is characterized by autosomal dominant inheritance of azoospermia or moderate to severe oligozoospermia that has material basis in heterozygous mutation in the NR5A1 gene on chromosome 9q33.
Identifier: DOID:0070169
Synonyms: SPGF8
Parent terms: is a autosomal dominant disease; is a spermatogenic failure
